Organism: Arabidopsis thaliana
Source: Gene Ontology annotations
Aspect: molecular function
Evidence codes: IBA biological aspect of ancestor; IPI physical interaction

Genes annotated directly (2):
- CRY1 (cryptochrome 1): enables, IPI with FIP37 PMID:36305219
- AT4G11175 (Nucleic acid-binding, OB-fold-like protein): enables, IBA

Further genes annotated to more specific terms (18):
- AT1G15870 (Mitochondrial glycoprotein family protein)
- AT2G39790 (Mitochondrial glycoprotein family protein)
- AT2G39795 (Mitochondrial glycoprotein family protein)
- AT2G46190 (Mitochondrial glycoprotein family protein)
- AT4G11970 (YTH family protein)
- AT4G20350 (oxidoreductase)
- AT4G36090 (oxidoreductase, 2OG-Fe(II) oxygenase family protein)
- AT5G02050 (Mitochondrial glycoprotein family protein)
- AT5G05990 (Mitochondrial glycoprotein family protein)
- AT5G12410 (THUMP domain-containing protein)
- CPSF30 (cleavage and polyadenylation specificity factor 30)
- ECT1 (evolutionarily conserved C-terminal region 1)
- ECT10 (evolutionarily conserved C-terminal region 10)
- ECT11 (evolutionarily conserved C-terminal region 11)
- ECT5 (evolutionarily conserved C-terminal region 5)
- ECT6 (evolutionarily conserved C-terminal region 6)
- ECT8 (evolutionarily conserved C-terminal region 8)
- ECT9 (evolutionarily conserved C-terminal region 9)

GO term: protein-RNA adaptor activity
The binding activity of a protein that brings together another protein and an RNA, permitting those molecules to function in a coordinated way.
Identifier: GO:0140517
Parent terms: is a protein-macromolecule adaptor activity
Child terms with annotated genes: C5-methylcytidine-containing RNA reader activity (7); protein-tRNA adaptor activity (1); N6-methyladenosine-containing RNA reader activity (11)
